Organism: Rattus norvegicus
Source: miEAA, GO Annotations indirect mature

microRNAs (4):
- rno-miR-16-5p
- rno-miR-34a-5p
- rno-miR-15b-5p
- rno-miR-1-3p

microRNA set: neuron death (GO:0070997)
